embryonic placenta development
Sus scrofa, Gene Ontology annotations

The embryonically driven process whose specific outcome is the progression of the placenta over time, from its formation to the mature structure. The placenta is an organ of metabolic interchange between fetus and mother, partly of embryonic origin and partly of maternal origin.

Identifier: GO:0001892
Synonyms: fetal placenta development
Parent terms: is a embryonic organ development; part of in utero embryonic development; part of placenta development
Child terms with annotated genes: embryonic placenta morphogenesis (2); cell differentiation involved in embryonic placenta development (4); labyrinthine layer development (5)
Aspect: biological process
Evidence codes: IEA electronic annotation; ISS sequence or structural similarity

Genes annotated directly (4):
- IGF2 (insulin like growth factor 2): involved in, ISS
- PKD1 (polycystin 1, transient receptor potential channel interacting): involved in, IEA
- TAF10 (TATA-box binding protein associated factor 10): involved in, IEA
- TFEB (transcription factor EB): involved in, IEA

Further genes annotated to more specific terms (9):
- TMED2 (transmembrane p24 trafficking protein 2)
- E2F7 (E2F transcription factor 7)
- HES1 (hes family bHLH transcription factor 1)
- E2F8 (E2F transcription factor 8)
- PLK4 (polo like kinase 4)
- GGNBP2 (gametogenetin binding protein 2)
- BMP7 (bone morphogenetic protein 7)
- GCM1 (glial cells missing transcription factor 1)
- HEY2 (hes related family bHLH transcription factor with YRPW motif 2)
